# OSBPL10-AS1

Organism: Homo sapiens
Source: Enrichr library lncHUB lncRNA Co-Expression
Set type: genes whose expression correlates most with the named gene across public RNA-seq samples
Resource: https://amp.pharm.mssm.edu/lnchub/

Genes (100):
PHC3, ANKRD36, HAPSTR1, SPATA12, ANKAR, C11orf65, VMP1, ADAM20, ZNF782, UBN2, ALMS1, DSPP, CPLANE1, MYSM1, TAS2R4, GJA9, ZNF451, TAS2R19, BRWD1, TAS2R50, CDR1, TAS2R13, VPS13B, SLC9C1, ZNF891,
DGKH, ZNF587B, ETDC, LCOR, TAS2R30, PUS7L, OR1L6, TYW5, PRSS48, MBD5, CCDC7, ATXN1, NFAT5, PLEKHA3, WDR74, RBM12B, ZNF91, GDAP2, ZNF460, NEBL, KIAA0825, KMT2C, DNAH14, TVP23C, INO80D,
BIRC6, TXNDC8, ATAD2B, SFT2D2, KDM7A, ZBED6, CLOCK, AGO3, ZNF283, ZBTB20, KCNRG, USP45, SPATA31G1, FSIP2, VPS13A, SPDYE5, ANKRD36C, GCNT7, GPR52, PBOV1, OCLM, POU5F2, ANKRD36B, TAS2R31, BLTP1,
ELK4, INTS6, GPR18, MAP3K2, OR8D2, OR14A2, ZNF717, ZNF81, ZNF124, GPR82, RC3H1, ACTR3C, DIP2C-AS1, ZNF678, SPDYE16, SPDYE1, NOTCH2NLA, USF3, ZBTB37, TNRC6B, ANKRD61, SHPRH, MAK, TAS2R3, LPP
